Set: H2BK20ac_IMR90
Species: Homo sapiens
Database: Harmonizome dataset Roadmap Epigenomics Histone Modification Site Profiles
Set type: histone modification site profile
Association: gene-histone modification site profile associations by modification of histone near gene in cell or tissue
Measurement: histone DNA-binding by ChIP-seq

Genes (502):
DISC2, UTP23, TRIM25, CALCRL, SALL1, IL17RE, AK5, RFTN1, SLC9A8, PHRF1, MIR3148, ERAP2, FRK, LOC100507600, DORIP1, CT62, IL1B, PRCD, SLC2A3, WWTR1, SFTA1P, GRPR, LYPLA2, OR5B2, CORO1C,
SLFN12, SND1-IT1, PRDM8, OR52H1, C11orf86, SLC8A1, VOPP1, ACSS3, DDAH1, LHFPL2, PALMD, EPS15, MID1IP1, MADD, KATNAL1, HNMT, SH3TC2, PTRHD1, PTGS1, LOC100289650, FILIP1, KCNE4, ITGB7, MIR1260B, IGSF23,
TRUB1, C4orf36, BEST1, CDCP1, TMIGD1, TSPAN10, HCG11, KRTAP1-5, SGCZ, DTWD1, RASSF3, LRRTM2, CENPO, MGST2, LRRC25, CXCL3, ABCA12, TNC, CLEC3B, MALSU1, BTN3A2, FHIP2A, PDLIM2, IGFBP6, RANBP6,
SCARNA27, ECHDC1, DNAJB7, LOC643733, TMEM168, LINC00161, RHBDD2, EML5, QSOX1, LRIG3, SLC14A1, PSMB5, LOC285626, WFDC1, CLDN16, COL3A1, ECM2, CBR1, UBE4B, MIR3199-1, ASB2, HSPB2-C11orf52, ZNF503-AS1, NIPAL3, NECTIN3-AS1,
LY6K, PLAC8, PIP4P2, CSRP2, KIAA0586, MYBPHL, SLC19A2, MIR1245A, OPN3, H4C2, CFLAR, CYBC1, SIAE, MIR3668, ARID5B, H4C13, DNAJA3, ATP8B4, LOC728730, ADRA1B, TIMM9, GPR156, SH2D6, MIR3193, DRP2,
DEK, MIR4462, HTR7P1, LOC100506178, SLC2A2, ITPRIP, RFTN2, NCKAP5, ARHGEF6, BTN3A1, DOCK10, UQCC6, TMEM184A, LMBRD1, LOC339529, NMRAL2P, BTN3A3, ZFP69B, CFAP251, LOC285740, SYNPO2L, GJA1, POC1B-GALNT4, TMEM217, ABI3BP,
HEPN1, LY96, LINC02872, FJX1, SPRYD3, GDPD4, PERP, ALG14, ZNF300, MIR31HG, ARSI, TRIM38, C17orf67, CD274, UROS, PSG6, PSG5, PARD3B, CCDC50, CASP4, ADGRL4, CHM, NCEH1, ANXA1, KRTAP4-2,
LPP-AS2, OR4F6, PRKCI, ATG10, FOSL2, BDKRB2, NDRG1, MIR30B, MIR4744, FCRLA, SERPINB8, CASC15, LOC645434, SMAD7, TFPI, CAPZA1, CTNND1, ITPRIPL2, TSLP, GTSF1L, ADAM19, CDK17, LYPLAL1, CD109, H2AC6,
DIO1, AKT3, CCN4, MIR3926-1, KLHL15, SPTLC3, SEMA3C, GBP1, TMEM244, PKD1L1-AS1, APBB2, MIR611, C1S, MMP3, INPP5B, C14orf93, LINC02909, TBC1D22B, IKBKG, TMEM258, POC1B, FAM227B, H4C5, PTN, SUMO1P1,
IL7R, ZNF697, TMEM114, FGF1, ARGLU1, CSNK2A1, MESTIT1, OGFRL1, ARMS2, CMTM6, PLCE1, PTPRH, PDLIM1, ACO1, GPC6, CA13, SEMA3B, MTPAP, CLCF1, AIG1, WNT2, KLF9, STING1, GALM, SLC25A45,
LOXL4, GBP2, FURIN, TRIM5, MCMDC2, TNFAIP6, HSPB2, RIOK2, NDFIP1, HAS2, ALPK2, EDN2, FLNC, UNK, GBP3, CARD8-AS1, LINC01963, SNORD114-21, CTSO, NFKBIZ, SPATA24, PSG11, RBMS1, ZNF300P1, TTC39C,
H3C6, SNTB1, MKLN1, CCRL2, SPATS2L, HMGN5, MIR648, SOX5, PPIL1, STPG1, MIR155, MYH16, C1orf198, TRPA1, CPA6, MIR3200, MIR4789, RASGRP3, ZBED8L, CC2D2A, SLC4A4, MIR4289, PTPRQ, TM4SF4, LOC399715,
MDH1B, HBG2, CSDC2, ARSL, PRRC2C, PDK1, NCOA7, RASAL2, MIR605, ALDOA, HMCN1, MIR3926-2, ME1, IFITM3, CREB5, C1QTNF6, MFAP4, UFD1, HHLA2, GTF2F2, ARCN1, MICU3, FANCC, PLSCR1, GTF2H5,
LOC143666, SNAR-E, TIAM2, TSC1, TMEM109, PVT1, NECTIN3, BTG4, GLRX, SHC3, SAMD12, LINC00265, MAMDC2, TMEM92, CLEC2B, RPSAP52, IFRD1, IGFBP7, GIT2, VTRNA1-2, CARINH, LURAP1L, COL5A2, LOC643770, SNORA49,
RPS27L, CPSF6, ART4, ABCA6, FAM13A, QTMAN, TCIM, CCDC83, POGLUT3, ALPK1, BMAL2, GTPBP2, PKP3, SNORD114-20, CLCN4, HDDC2, DDX60, CMAHP, ORMDL3, UBE2N, FASTKD2, PAMR1, DNAH3, PLEKHA4, CHD9,
ACTA2, GNB4, LPP, ACTR3B, LBH, GALNT6, PSG1, PAPPA, MIR4486, VAMP4, COG5, WASH2P, GSTO1, REG4, IL21R, IGFN1, MOCS1, SPACDR, SMCO1, PPARG, VEZF1, ABCG1, MAP4K3, PRR16, PLD1,
CLEC14A, MIR377, MIDEAS, VIT, PLOD2, KISS1, OXTR, SP140L, TRAF1, MIR3936, PXK, EHF, PAPSS2, ARHGEF28, GRIPAP1, MIR3978, ADAMTSL1, TIGD2, TRIM54, LINC03042, MIR3199-2, FZD7, SLC9A7, TMEM52B, CYTOR,
CREB3L1, KNSTRN, CEP44, MIR4676, ENAM, IL31RA, COTL1, PDE7B, RBPMS, COQ5, KRTAP4-6, DNAJB4, MT1E, MECR, S100A16, MTRF1, AVPI1, POPDC3, MET, MIR181B2, LMNTD1, BCCIP, IFI44L, ARL14, GNAI1,
MTMR11, CIMIP6, SMG9, PLS1, TBL1X, ITGA7, OSMR, MAGI1, ZC3H7B, CDKN1B, IL1RAPL1, ST7L, RPL32P3, TXN2, ICE2, CSPP1, NBAS, TMCO4, LOC100506314, FEN1, MROH2B, ASAP1-IT1, HBD, C1orf54, INMT,
INMT-MINDY4, MIR4738, AHR, LRCH2, STAG1, MIR3973, MIR181A2HG, LOC284865, OR5B21, STAM, SCOC, TMEM140, TLR1, HEPACAM, DYNLT3, BAIAP2L1, UFC1, FLJ42393, PPP1R36, PRKAA1, CA12, C4orf51, GPR39, PLEKHG7, CRYAB,
CWC22, ADORA3
